PRDM9 (PR/SET domain 9)
Homo sapiens, ChEA3 tissue library, muscle

Content: genes co-expressed with the factor in samples of this tissue

Co-expressed genes (300):
RGSL1, IQCF3, CCDC169, CSMD3, POTEC, POU2AF1, FCRL5, SSX3, CCDC122, CFAP65, CYP46A1, SRD5A1, PLA2G4D, TRAPPC3L, INTU, RP11-526D8.7, NXNL2, GOLGA6L22, DELEC1, CPN2, DNAH7, AL023806.1, RD3, HHLA1, TBC1D32,
ZNF471, KLRD1, XRCC2, ADH4, CTD-2311M21.2, EFHC1, LRRK1, IYD, PGBD2, TEX9, CFAP69, ODF2L, HYDIN, CLN5, RP11-749H20.3, MAB21L3, SFT2D2, ACSM2A, AC008132.13, FAM228B, KCNV1, MTRFR, MIPOL1, GABRG3, SLC22A25,
WTIP, GNRHR2, KYNU, GRIN2B, FBXO15, BLOC1S6, REXO1L1P, ZNF670-ZNF695, TBC1D8B, SLFN12L, GSTO2, OR11A1, CNGB3, RFX4, OPHN1, SULT1C5P, TMEM212, CEP43, NIBAN3, ABHD12B, GALR1, ADGRF1, FRK, CYB5R4, STK33,
PPIAL4G, NME7, PCDHA4, DYNAP, CCDC125, FAM9B, MMS22L, TMEM45A, ZNF480, HTN1, TESPA1, ZSCAN30, LCLAT1, B4GALNT2, PACRGL, OFCC1, SPTLC3, IGFL4, ASTN2, CLLU1, RP11-308D16.2, CCDC30, ANKRD36BP2, VN2R3P, SCD5,
ASB3, PLEKHD1, AC009299.4, ZNF519, USP33, RP11-74M13.4, THUMPD1, KPNA5, ZC3H11D, SHC4, B3GAT1, ORC4, KIAA2012, ZNF788P, KIAA1328, EPPIN, DDHD1, DCDC1, SKINT1L, SUCLG2P4, PARP15, TPH2, EFCAB3, ABCA13, ABCC13,
NOS2P3, NOPCHAP1, EFCAB6, SPEF2, UTS2B, UNC80, TBC1D29P, AP000705.8, CCDC144A, MOBP, TMCO5A, SCML4, KSR2, RP11-460G11.2, SPATA6L, TCAF2, WDPCP, C12orf60, FTO, CFAP54, ROCK1P1, SULT1B1, CYSLTR1, RP11-536C10.3, FSIP2,
FAM241A, ZDHHC15, PIK3C2G, HELB, LDHAL6CP, ZKSCAN3, RP11-331G2.6, GLB1L3, SSX6P, PATE4, PABPC1P13, PRDM7, FBXO24, RP11-169L17.3, ATXN3, PCSK5, MTCO3P39, RP11-341D18.2, AMER2, SFTPB, HLA-DQA1, UGT2A1, OLA1P3, MORC4, TOPAZ1,
WHAMMP2, C4BPB, RP11-241F15.3, PDZD9, GOLGA2P11, ATP5F1AP10, ST8SIA3, CHMP1B2P, BOD1L2, USH2A, SCN1A, DSG4, ZNF37BP, RP11-10O17.1, TEX13C, RILPL2, ANKRD20A3P, RPAP2, RP11-153M7.3, AP002962.1, CHIAP2, SLCO1A2, ATP5MGL, CALB1, UGT8,
FAM221A, SLC19A4P, TCP10L3, TCTN1, RDH16, PIWIL1, RAD51D, MROH2B, ZNF72BP, C8orf34, GPRC6A, CDC27P1, ARHGAP15, CYB5R5, FAM135B, RP1-274L7.4, SLC27A5, GABRA1, MTCO1P1, GRID2, ATP10B, C12orf76, INO80C, RASEF, GALNTL5,
CCDC148, EXD1, FOXD4L5, AC073065.3, OR52A1, C4orf36, CYP3A5, CDKL5, CYP2C9, LRTM3, OR7D2, FAM111B, FOXL2NB, KMO, AC008072.1, ADAM29, TPK1, OR2H1, ADAM32, SCGB3A2, ADAD1, FCRL3, GAD2, KIR3DX1, HRG,
ANKRD20A8P, ATP9B, GLIPR1L2, EYS, RP11-153I24.5, MC2R, CUBNP1, SLC7A9, KIF6, GRAMD4P3, GOLGA8F, DPY19L2P2, AC005281.1, HTN3, GLYATL1, OPRM1, ZNF37A, GYG2P1, SLC14A2, NANOGP1, STPG2, ALG11, TTLL9, NTRK3, RP11-455G16.1,
KCTD19, MYT1L, USP17L11, LPA, PUS7L, WHAMMP3, GABRG1, ANXA13, SCIN, KCNMB3, BRS3, SIGLEC8, DCC, DLGAP2, RP11-307A17.2, ST18, CDH7, CT476828.21, CT476828.5, AC105342.1, GP2, RP11-44F14.1, ZNF780A, NPAP1, RAD51AP2
